Pathway: moexipril pharmacodynamics pathway
Species: Homo sapiens
Database: Rat Genome Database Pathway Ontology annotations
Description: The pathway of moexipril-target interaction and of the biochemical or physiological responses to drug. The drug is an ACE inhibitor used for the treatment of hypertension and congestive heart failure. Genetic variations can cause differences in the response of the organism to the drug.
Identifier: PW:0002165
Parent terms: is a ACE inhibitor pharmacodynamics pathway; is a moexipril drug pathway
Evidence codes: EXP inferred from experiment

Genes annotated directly: EXP from SMPDB (4):
ACE, AGT, AGTR1, REN
